ZNF416 (zinc finger protein 416)
Homo sapiens, ChEA3 tissue library, hematopoietic

Content: genes co-expressed with the factor in samples of this tissue

Co-expressed genes (300):
AC023908.1, RP11-50O21.1, ZNF92P2, RP11-60E8.2, IGHV1-45, RP11-626K17.2, REREP1Y, GPN3P1, GPR176, RP11-454L9.2, RP11-170L3.5, SUB1P2, AKR1B1P6, AC011998.2, ZNF98, DPPA3P1, CTD-2342N23.2, DCLRE1CP1, MCUB, LGALS9DP, HNRNPCL4, PDHX, CTD-2272D18.2, PGAM4, FUNDC2P3,
AC008427.2, AHCY, RP11-760D2.4, RP11-57G22.1, IGHJ5, GCSHP5, RP11-369J21.13, RP11-561N12.1, AC010240.3, PDE4B, HAUS1P3, RP11-490H24.5, RPSAP47, FAM111B, GALNT11, KDM1B, APOOP4, SOD1P2, AC015977.5, HAUS1P2, RPL18AP2, RP11-887P2.3, RP1-21O18.3, RP11-5K16.3, CLHC1,
NUPR2, RP11-325L12.3, EIF4BP8, CMTR2, RP11-696L21.2, RP11-288D15.1, TRIP4, ZNF638, SELENOI, TIMM17BP1, RP11-29B11.5, RPS20P32, RP11-705C15.2, RP1-19N1.1, IGHJ4, RP11-302B13.5, RP11-582E3.5, AC005014.5, ZNF263, RP11-118D22.3, DIDO1, FUCA2, RPA2P2, RP11-63K6.4, FUNDC2P4,
AHCYP4, RP11-157L3.9, OR2S2, AGA, GCSH, MTHFD1P1, CYTH3, ZNF704, RP5-934G17.6, RCC2P8, C7orf57, HIF1AP1, RP11-68D16.1, ZNF619P1, AC007228.8, RP13-650G11.1, APBB3, FUNDC2, TPD52, BLOC1S3, RP4-814D15.1, RP4-597J3.1, TRBV23OR9-2, CTAGE8, TPT1P7,
AF224669.3, CIAO3, COX7A1, RAB40A, GCSHP1, IGHV1OR15-3, APOO, GPCPD1, MAPK6, AC021016.7, RP11-58A17.2, ZNF8, RP11-568K15.2, SEPTIN7P4, ST13P21, CCT6P4, GPS2P2, EIF4BP3, ZFAND6, PGAM2, EIF4BP7, AZGP1P1, RNF183, RP11-745A24.3, AC093106.6,
ACTBP1, FOXN1, ACTG1P15, NR2C2, PCNT, PPP1R1A, RPL23AP22, RP3-334F4.2, OR1R1, RP11-159H3.1, ALOXE3, KLHDC7A, HSPE1P7, RP11-365D23.2, AC015849.14, RPL32P31, ZNF724, RP11-507K13.4, RPL19P13, HMGB1P27, MTHFD1, KRABD3, ARPC3P2, HNRNPA1P73, HEXIM2,
RPS26P11, RPL22P22, RPL34P34, RSL24D1P9, RP1-48J14.1, RP11-342F17.2, MTND1P26, UQCC4, LRIT2, OR6K1P, ASIC2, GPN3, HELZ, RP11-218E15.1, SFTA3, CCNL2, ST13P11, AC083873.4, AKAP1, AC006011.4, PABPC1L2B, MYB, FASTKD5, CTB-47B11.1, FSTL4,
ZCCHC10, DNAJC21, RP11-466F5.6, NMI, PRAMEF1, RP11-848P1.7, RP11-1018J11.1, TNFSF8, KDM4D, VN1R64P, KRT17P4, G3BP2, KIAA0232, ZBTB5, CTA-246H3.11, HELLS, RNF168, RP11-438P9.2, RP4-604G5.3, AKT1S1, ZNF812P, MTCO3P27, CTD-2046J7.1, MOB3A, EIF1P5,
PRR34, RPL23AP75, ILDR2, ST13P20, RCN1P1, ST13P6, ST13, DUSP15, RP11-629B11.4, RPL23AP16, PSMD4P1, SNRNP27, RP11-697H10.1, RP11-403B2.10, AC068044.1, DASS-23B5.1, CYP1A1, PGAM1P4, UBA52P7, RP4-663N10.2, PCNPP2, GCNA, HMGB1P11, EID2B, MYBL2,
RNY4P13, SDHDP6, LL22NC03-30E12.13, PELI3, ACTBP9, RP11-608O8.2, TCTN1, EIF1AXP1, RP11-134K1.2, ICE2P2, ZNRF2P1, RPL23AP81, CYBRD1, HMGB1P29, C2orf69, FABP5P10, DPPA3, RINT1, RP11-597A11.3, CBX3P5, MAPK6P3, SLFN11, RP11-95J11.1, AC109638.1, ZNF451,
UBE2D3P2, RP11-480N24.4, RP11-401E9.3, GAPDHP64, GTF3AP6, PTGES2, SLC41A3, RP11-474C8.3, EPDR1, ZBTB4, GKAP1, HAUS1P1, RPL10AP6, TIMM17B, RP11-458F8.3, ATOSA, NPY, ACTG1P16, FXYD7, ALG13, FGF22, EIF4BP4, NEDD8, RPSAP42, MCM7,
FRS3, RPUSD3, CDH20, FBLN5, VCPIP1, FTH1P20, GAPDHP73, RSL24D1, GUF1, SMAD1, ST13P10, THSD4, MAPK6P2, MGAT2, NCAPG, RP11-165N19.2, RP11-963H1.1, RPS15P5, MAML2, PCBP2, DLGAP5, RP11-568J23.1, RP11-25H11.1, WTAP, AC003002.4
